Organism: Homo sapiens
Source: DIANA-TarBase v9

Targets supported by HITS-CLIP (7):
CAP2, FLRT3, NUDCD2, PSEN1, SAMHD1, SOS1, TNKS2

microRNA: hsa-miR-5680
